Organism: Homo sapiens
Source: DSigDB
Evidence: ChEMBL activity

Targets (1):
- DRD2 (dopamine receptor D2)

Compound: 5-OH-Dpat
